Organism: Homo sapiens
Source: ChEA3 tissue library, urinary
Content: genes co-expressed with the factor in samples of this tissue

Co-expressed genes (300):
GK, SLC4A4, HNF4A, ACOT12, A1CF, ALDH8A1, SLC27A2, GPR137B, HMGCL, USH1C, CHDH, SOX6, PDK2, FOLH1, SLC34A1, AKR1A1, VIL1, PTER, FMO1, CLTRN, CPEB4, TINAG, ACADL, ASS1, GPHN,
PAH, TMEM150A, OGDH, MIA2, ISCU, ALDOB, PC, RAB3IL1, MSRA, BAIAP2L2, QDPR, TRPV4, SLC13A1, LDHD, KL, SLC25A42, KLF9, GATM, RGL1, DAB2, TMEM176A, HNF1A, CDADC1, CIDEB, ALDH6A1,
AHCYL2, IDH2, ACSM2A, CREBRF, PANK1, CHPT1, RNF183, CLYBL, GLIS1, SLC5A12, CPEB3, PHYHIPL, GAS2, HSD17B8, HPN, ACSM2B, AUH, MLXIPL, CUX1, FRMD3, ACO2, PURA, TLN2, IQSEC2, HLF,
SLC13A3, TNS1, ASB9, EMX1, RUFY3, GSTA7P, SLC7A9, TCEAL6, GRAMD1B, SLC7A8, GJB1, PES1P2, SLC1A1, SLC7A7, ENPP2, RAB11FIP3, PTH1R, TTC36, BKGD, ADHFE1, RETREG1, RGN, AGMAT, SLC6A13, SARDH,
MMUT, MDH1, MAOB, PCCA, TMT1B, ARHGAP24, MAPT, SLC23A1, ALPL, ATP6V1B2, CDKN1C, SUSD3, VDR, TRPM3, SLC17A1, HOGA1, DDC, SLC47A1, APOE, TTBK1, PCK1, THRA, SLC5A11, HAAO, SLC36A2,
FAHD1, MYO7A, CXCL14, GPD1, CRYL1, NTRK1, TMEM252, ADRA2B, CDC37L1, PBLD, SLC16A9, NOX4, SLC43A2, PKLR, SEPTIN4, ABCC6, MIOX, TSHZ1, SMIM24, KHK, FNIP2, GLYAT, PTPRD, SLC22A11, C1orf210,
SLC6A19, PLPPR1, ACP5, ADH6, DMGDH, SUCLG2, ACSM3, HGD, TMEM174, PDZK1IP1, PEPD, SLC39A5, GGT3P, MXI1, RP11-106D4.3, SMARCA2, AGXT2, TKFC, GLB1L, TFEC, FGF9, EXOC3L4, AQP1, PGM5P4, LRRC19,
CRYM, SLC12A3, MAPK4, GGTLC2, MGAM, ENPEP, ASPDH, GK2, BHMT, SLC22A6, ALDH4A1, SLC22A2, ASS1P5, RP11-267D19.2, ANKS4B, ASS1P6, FN3K, CUBN, FCAMR, SLC22A8, DNAJC19P9, GPX3, BBOX1, PRODH2, NHERF4,
AC087499.5, PFN3, TNFSF12, AK4P6, BHMT2, AMN, KCNK10, SEPHS2P1, SMTNL2, AK4P3, FUT6, TMEM106A, FAM151A, ENTPD5, CYCSP48, ALDH7A1P3, UPB1, RP11-451J24.1, HADH, NAT8, ACE2, IMPA2, ABAT, RP11-490D19.8, SLC34A3,
ANPEP, ACAT1, PPP1R21, RENBP, AHCYP7, SULT1D1P, AC009014.3, RP11-216M21.9, BTF3P9, RP11-438O11.1, CH17-232I21.1, MYO7B, CGNL1, TOMM20P2, CTD-2533K21.1, KIAA1191, RP1-232L22__B.1, MTHFS, NDUFAF4P1, SHMT1, SLC9A3P1, VDAC1P2, KCNK5, SYPL2, NDFIP1,
NPL, ITPR1, BEND5, AHCYP5, GPX1P1, RP11-42O15.2, CISH, TFAP2B, ASS1P10, AC000077.2, DPEP1, HLA-F, GLIS2, RAB29, SUCLG2P2, ASS1P7, VDAC1P10, C1DP2, SERPINF2, CTC-235G5.2, HSPD1P8, SCRN2, RP11-795H16.2, RPL36AP21, AC026271.5,
SUSD2, RP11-482L11.1, CES2, SEPHS2, FTH1P5, IQGAP2, XXBAC-B444P24.10, RP11-386I14.2, ALAD, HSPD1P2, CHRNA4, ASS1P11, RP11-967K21.2, RP11-367O10.1, FTH1P2, CDHR5, RP11-265B8.5, RP11-76H14.5, RBP5, GSTA1, RP11-6F2.3, RP11-480I12.2, HSPE1P9, VDAC1P11, RPL30P14

Transcription factor: MAF (MAF bZIP transcription factor)
